Organism: Homo sapiens
Source: Harmonizome dataset DisGeNET Gene-Disease Associations
Set type: disease
Association: gene-disease associations curated from genetic association studies
Measurement: genetic association by data aggregation from genome-wide association and other genetic association studies

Genes (8):
GCFC2, MMP8, CAMP, LAD1, STAT2, ITGB2, DLK1, DLD

Gene set: Subgingival Plaque
Link: https://www.disgenet.org/browser/0/1/0/C0399451
